Set: escrt complex
Species: Homo sapiens
Database: Harmonizome dataset GO Cellular Component Annotations 2015
Description: An endosomal sorting complex required for transport. (Gene Ontology, GO_0036452)
Link: http://amigo.geneontology.org/amigo/term/GO:0036452
Set type: cellular component

Genes (19):
- CHMP1A (charged multivesicular body protein 1A)
- CHMP1B (charged multivesicular body protein 1B)
- CHMP2B (charged multivesicular body protein 2B)
- CHMP4A (charged multivesicular body protein 4A)
- CHMP4B (charged multivesicular body protein 4B)
- CHMP6 (charged multivesicular body protein 6)
- CHMP7 (charged multivesicular body protein 7)
- MVB12A (multivesicular body subunit 12A)
- MVB12B (multivesicular body subunit 12B)
- SNF8 (SNF8 subunit of ESCRT-II)
- TSG101 (tumor susceptibility 101)
- UBAP1 (ubiquitin associated protein 1)
- VPS25 (vacuolar protein sorting 25 homolog)
- VPS28 (VPS28 subunit of ESCRT-I)
- VPS37A (VPS37A subunit of ESCRT-I)
- VPS37B (VPS37B subunit of ESCRT-I)
- VPS37C (VPS37C subunit of ESCRT-I)
- VPS37D (VPS37D subunit of ESCRT-I)
- VPS4A (vacuolar protein sorting 4 homolog A)
